# TG(18:2(9Z,12Z)/20:1(11Z)/22:5(7Z,10Z,13Z,16Z,19Z))

Organism: Homo sapiens
Source: Harmonizome dataset HMDB Metabolites of Enzymes
Set type: metabolite
Association: protein-metabolite associations by manual literature curation
Measurement: association by literature curation

Genes (34):
- APOA1 (apolipoprotein A1)
- APOA4 (apolipoprotein A4)
- APOA5 (apolipoprotein A5)
- APOB (apolipoprotein B)
- APOC3 (apolipoprotein C3)
- APOE (apolipoprotein E)
- CD36 (CD36 molecule (CD36 blood group))
- CEL (carboxyl ester lipase)
- CES1 (carboxylesterase 1)
- CETP (cholesteryl ester transfer protein)
- CPT1A (carnitine palmitoyltransferase 1A)
- CPT1B (carnitine palmitoyltransferase 1B)
- CPT2 (carnitine palmitoyltransferase 2)
- DGAT1 (diacylglycerol O-acyltransferase 1)
- DGAT2 (diacylglycerol O-acyltransferase 2)
- LIPA (lipase A, lysosomal acid type)
- LIPC (lipase C, hepatic type)
- LIPE (lipase E, hormone sensitive type)
- LIPF (lipase F, gastric type)
- LIPG (lipase G, endothelial type)
- LPL (lipoprotein lipase)
- MGLL (monoglyceride lipase)
- MOGAT1 (monoacylglycerol O-acyltransferase 1)
- MOGAT2 (monoacylglycerol O-acyltransferase 2)
- MOGAT3 (monoacylglycerol O-acyltransferase 3)
- MTTP (microsomal triglyceride transfer protein)
- P4HB (prolyl 4-hydroxylase subunit beta)
- PLB1 (phospholipase B1)
- PNLIP (pancreatic lipase)
- PNLIPRP1 (pancreatic lipase related protein 1)
- PNLIPRP2 (pancreatic lipase related protein 2 (gene/pseudogene))
- PNPLA3 (patatin like domain 3, 1-acylglycerol-3-phosphate O-acyltransferase)
- PNPLA4 (patatin like domain 4, phospholipase and triacylglycerol lipase)
- SLC27A1 (solute carrier family 27 member 1)

Link: http://www.hmdb.ca/metabolites/HMDB52573
